regulation of DNA strand elongation
Mus musculus, Gene Ontology annotations

Any process that modulates the rate, frequency or extent of DNA strand elongation. DNA strand elongation is the DNA metabolic process in which an existing DNA strand is extended by activities including the addition of nucleotides to the 3' end of the strand.

Identifier: GO:0060382
Parent terms: is a regulation of DNA metabolic process
Regulates: regulates DNA strand elongation
Child terms with annotated genes: positive regulation of DNA strand elongation (2)
Aspect: biological process
Evidence codes: IEA electronic annotation; ISO sequence orthology

Genes annotated directly: involved in, IEA; ISO (11):
Actl6a, Actr8, Ino80, Ino80c, Ino80d, Nfrkb, Nucks1, Ruvbl1, Ruvbl2, Tfpt, Yy1

Genes annotated directly: involved in, ISO (5):
- Actr5 (ARP5 actin-related protein 5)
- Ino80b (INO80 complex subunit B)
- Ino80e (INO80 complex subunit E)
- Mcrs1 (microspherule protein 1)
- Uchl5 (ubiquitin carboxyl-terminal esterase L5)

Further genes annotated to more specific terms (2):
- Pot1a (protection of telomeres 1A)
- Pot1b (protection of telomeres 1B)
